# Y-linked spermatogenic failure 2

Organism: Danio rerio
Source: Alliance of Genome Resources disease annotations
Evidence codes: IEA electronic annotation

A spermatogenic failure that is characterized by nonobstroctive azoospermia or oligozoospermia that has material basis in interstitial deletions on the Yq11.221 chromosomal region.

Associated genes (1):
- usp9 (ubiquitin specific peptidase 9): implicated via orthology, IEA based on USP9Y (Hsa)

Identifier: DOID:0070187
Synonyms: HYPOSPERMATOGENESIS, NONOBSTRUCTIVE, Y-LINKED; nonobstructive azoospermia, Y-linked; nonobstructive spermatogenic failure, Y-linked; SPGFY2; Y-linked nonobstructive oligospermia; Y-linked nonobstructive oligozoospermia
Parent terms: is a Y-linked monogenic disease; is a spermatogenic failure
